Organism: Rattus norvegicus
Source: Rat Genome Database disease ontology annotations
Evidence codes: ISO sequence orthology

Genes annotated directly (1):
- Cox7b (cytochrome c oxidase subunit 7B): ISO from OMIM; ISO from ClinVar PMID:23122588

Disease: linear skin defects with multiple congenital anomalies 2
A linear skin defects with multiple congenital anomalies characterized by linear skin defects, microcephaly, facial dysmorphism, and other congenital anomalies that has material basis in heterozygous mutation in the COX7B gene on chromosome Xq21.1.
Identifier: DOID:0111877
Synonyms: APLCC; COX7B-RELATED CONDITION; LSDMCA2; reticulolinear aplasia cutis congenita with microcephaly, facial dysmorphism, and other congenital anomalies
Parent terms: is a X-linked dominant disease; is a MLS syndrome; is a microcephaly; is a ectodermal dysplasia; is a Craniofacial Abnormalities
